GO term: miRNA transport
Species: Arabidopsis thaliana
Database: Gene Ontology annotations
Description: The directed movement of microRNA (miRNA) into, out of or within a cell, or between cells, or within a multicellular organism by means of some agent such as a transporter or pore.
Identifier: GO:1990428
Synonyms: microRNA transport
Parent terms: is a RNA transport
Child terms with annotated genes: miRNA export from nucleus (1)
Aspect: biological process
Evidence codes: IBA biological aspect of ancestor; IDA direct assay; IEA electronic annotation

Genes annotated directly (7):
- AT2G21690 (RNA-binding (RRM/RBD/RNP motifs) family protein): involved in, IBA
- CCR1: involved in, IDA PMID:31812689; IBA; IEA
- GR-RBP1 (miscRNA): involved in, IBA
- GR-RBP2 (glycine-rich RNA-binding protein 2): involved in, IDA PMID:31812689; IEA
- GRP4 (glycine-rich RNA-binding protein 4): involved in, IDA PMID:31812689; IEA
- GRP7 (cold, circadian rhythm, and rna binding 2): involved in, IDA PMID:31812689; IBA; IEA
- THO2 (THO2): acts upstream of or within, IDA PMID:25976549

Further genes annotated to more specific terms (1):
- HST
